head involution (GO:0008258)
Drosophila melanogaster, FlyEnrichr library GO Biological Process GeneRIF

Set type: genes linked to the term through PubMed papers that mention both

Genes (17):
3771987 AGO1 bin3 cad E2f1 Fer1HCH Fer2LCH grim hid N NPF prg Rbf rpr Src64B tws zfh2
